# congenital stationary night blindness 1G

Organism: Xenopus tropicalis
Source: Alliance of Genome Resources disease annotations
Evidence codes: IEA electronic annotation

A congenital stationary night blindness characterized by autosomal recessive inheritance that has material basis in homozygous mutation in the GNAT1 gene on chromosome 3p21.

Associated genes (1):
- gnat1 (guanine nucleotide binding protein (G protein), alpha transducing activity polypeptide 1): implicated via orthology, IEA based on GNAT1 (Hsa)

Identifier: DOID:0110714
Synonyms: congenital stationary night blindness type 1G; CSNB1G
Parent terms: is a congenital stationary night blindness; is a autosomal recessive disease
